Gene set: SLC10A1
Species: Homo sapiens
Database: Harmonizome dataset Pathway Commons Protein-Protein Interactions
Description: solute carrier family 10 (sodium/bile acid cotransporter), member 1. The protein encoded by this gene belongs to the sodium/bile acid cotransporter family, which are integral membrane glycoproteins that participate in the enterohepatic circulation of bile acids. Two homologous transporters are involved in the reabsorption of bile acids; the ileal sodium/bile acid cotransporter with an apical cell localization that absorbs bile acids from the intestinal lumen, bile duct and kidney, and the liver-specific sodium/bile acid cotransporter, represented by this protein, that is found in the basolateral membranes of hepatocytes. Bile acids are the catabolic product of cholesterol metabolism, hence this protein is important for cholesterol homeostasis. [provided by RefSeq, Oct 2011] (NCBI Entrez Gene Database, 6554)
Link: http://www.ncbi.nlm.nih.gov/gene/6554
Set type: interacting protein
Association: protein-protein associations from low-throughput or high-throughput protein-protein interaction data
Measurement: association by data aggregation

Genes (16):
- ACTN2 (actinin alpha 2)
- AKAP9 (A-kinase anchoring protein 9)
- ALB (albumin)
- CAMK2A (calcium/calmodulin dependent protein kinase II alpha)
- CAMK2B (calcium/calmodulin dependent protein kinase II beta)
- CAMK2D (calcium/calmodulin dependent protein kinase II delta)
- CAMK2G (calcium/calmodulin dependent protein kinase II gamma)
- DLG4 (discs large MAGUK scaffold protein 4)
- GRIN1 (glutamate ionotropic receptor NMDA type subunit 1)
- GRIN2A (glutamate ionotropic receptor NMDA type subunit 2A)
- GRIN2B (glutamate ionotropic receptor NMDA type subunit 2B)
- GRIN2C (glutamate ionotropic receptor NMDA type subunit 2C)
- GRIN2D (glutamate ionotropic receptor NMDA type subunit 2D)
- HNF4A (hepatocyte nuclear factor 4 alpha)
- IFTAP (intraflagellar transport associated protein)
- NEFL (neurofilament light chain)
